STK3
Homo sapiens, miEAA, miRTarBase mature

microRNAs (6):
hsa-miR-215-5p, hsa-miR-9-5p, hsa-miR-133b, hsa-miR-141-3p, hsa-miR-128-3p, hsa-miR-192-5p
